THADA (Homo sapiens): relations recorded in MSigDB transcription factor motif sets

THADA has its expression controlled by ATF2; ATF3; ATF4; CREB1; E4F1; JUN; SMAD1; VSX1.